# adenine/guanine mispair binding

Organism: Escherichia coli K-12
Source: Gene Ontology annotations
Aspect: molecular function
Evidence codes: IBA biological aspect of ancestor

Binding to a double-stranded DNA region containing an A/G mispair.

Genes annotated directly (1):
- mutY (adenine DNA glycosylase): enables, IBA

Identifier: GO:0035485
Synonyms: A/G mispair binding; guanine-adenine mispair binding
Parent terms: is a mismatched DNA binding
